Organism: Rattus norvegicus
Source: miEAA, miRBase Family precursor

microRNAs (2):
- rno-mir-146a
- rno-mir-146b

microRNA set: mir-146
